# brd8

Organism: Homo sapiens
Source: Harmonizome dataset GeneRIF Biological Term Annotations
Set type: biological term
Association: gene-biological term associations from literature-supported statements describing functions of genes
Measurement: association by literature curation

bromodomain containing 8. The protein encoded by this gene interacts with thyroid hormone receptor in a ligand-dependent manner and enhances thyroid hormone-dependent activation from thyroid response elements. This protein contains a bromodomain and is thought to be a nuclear receptor coactivator. Multiple alternatively spliced transcript variants that encode distinct isoforms have been identified. [provided by RefSeq, Jul 2014] (NCBI Entrez Gene Database, 10902)

Genes (2):
BRD8, MRGBP
